Organism: Homo sapiens
Source: Enrichr library Enrichr Users Contributed Lists 2020
Set type: gene lists contributed by users
Resource: https://maayanlab.cloud/Enrichr

Genes (17):
- ARNT (aryl hydrocarbon receptor nuclear translocator)
- BNIPL (BCL2 interacting protein like)
- C2CD4D (C2 calcium dependent domain containing 4D)
- CTSK (cathepsin K)
- CTSS (cathepsin S)
- ENSA (endosulfine alpha)
- FCGR2A (Fc gamma receptor IIa)
- GABPB2 (GA binding protein transcription factor subunit beta 2)
- GOLPH3L (golgi phosphoprotein 3 like)
- LINGO4 (leucine rich repeat and Ig domain containing 4)
- MRPL9 (mitochondrial ribosomal protein L9)
- S100A10 (S100 calcium binding protein A10)
- S100A11 (S100 calcium binding protein A11)
- SEMA6C (semaphorin 6C)
- SETDB1 (SET domain bifurcated histone lysine methyltransferase 1)
- SNX27 (sorting nexin 27)
- THEM4 (thioesterase superfamily member 4)

Gene list: Ovarian cancer genes, dataset: e185cb150ca614085a75282baea5bbd8
